GO term: collagen V binding
Species: Bos taurus
Database: Gene Ontology annotations
Description: Binding to a type V collagen trimer.
Identifier: GO:0070052
Parent terms: is a collagen binding
Aspect: molecular function
Evidence codes: IBA biological aspect of ancestor; IEA electronic annotation

Genes annotated directly (2):
- ECM2 (extracellular matrix protein 2): enables, IBA
- THBS1 (thrombospondin 1): enables, IEA
